# Goblet cell, Intestine

Organism: Homo sapiens
Source: CellMarker 2.0
Tissue: Intestine
Condition: normal

Marker genes (4):
- FCGBP (Fc gamma binding protein): experiment (PMID 34535662)
- ITLN1 (intelectin 1): review (PMID 35235783)
- ST6GALNAC1 (ST6 N-acetylgalactosaminide alpha-2,6-sialyltransferase 1): review (PMID 35235783)
- SPINK4 (serine peptidase inhibitor Kazal type 4): review (PMID 35235783)

Cell Ontology: CL:0000160
Papers: A CRISPR/Cas9 genetically engineered organoid biobank reveals essential host factors for coronaviruses. Nature communications 2021 (PMID 34535662) | BMP gradient along the intestinal villus axis controls zonated enterocyte and goblet cell states. Cell reports 2022 (PMID 35235783)
